Organism: Mus musculus
Source: Alliance of Genome Resources disease annotations
Evidence codes: IEA electronic annotation

Associated genes (1):
- Ifng (interferon gamma): marker via orthology, IEA based on IFNG (Hsa)

Disease: selective IgG deficiency disease
A dysgammaglobulinemia that is characterized by isolated deficiency of an IgG subclass, normal total IgG levels, and subsequent increased susceptibility to recurrent infections, atopic disease, and autoimmune conditions.
Identifier: DOID:14176
Synonyms: IgG Deficiencies; IgG Deficiency; immunoglobin G subclass deficiency; selective deficiency of IgG; selective IgG Immunodeficiency; selective immunoglobulin G deficiency
Parent terms: is a dysgammaglobulinemia
